MP_DECREASED_INNER_HAIR_CELL_STEREOCILIA_NUMBER
Mus musculus, MSigDB 2026.2.Mm, Mammalian Phenotype Ontology

decreased number (or less than the expected 100 or so) of the nonmotile, actin-filled specialized microvilli (stereocilia) normally arrayed on cochlear inner hair cells

Exact source: MP:0004534

Members (14):
Pls1 Pcdh15 Grxcr1 Baiap2l2 Myo7a Myo6 Fscn2 Atoh1 Ptprq Eps8l2 Plscr5 Slc7a14 Ripor2 Tprn
